Organism: Drosophila melanogaster
Source: FlyEnrichr library GO Biological Process GeneRIF
Set type: genes linked to the term through PubMed papers that mention both

Genes (9):
- Blm (Bloom syndrome helicase)
- Sse (Separase)
- Cenp-C (Centromeric protein-C)
- cal1 (chromosome alignment defect 1)
- sunn (sisters unbound)
- pds5 (precocious dissociation of sisters 5)
- Trf2 (TATA box binding protein-related factor 2)
- Brca2 (BRCA2, DNA repair associated)
- aub (aubergine)

Gene list: homologous chromosome segregation (GO:0045143)
